Set: renal tubular acidosis
Species: Homo sapiens
Database: Harmonizome dataset HPO Gene-Disease Associations
Description: A renal tubular transport disease characterized by excess levels of acid in the blood, due to a failure of the kidneys to appropriately acidify the urine. (Human Disease Ontology, DOID_14219)
Link: http://compbio.charite.de/hpoweb/showterm?id=HP:0001947
Set type: phenotype
Association: gene-phenotype associations by mapping disease genes to disease phenotypes
Measurement: association by data aggregation

Genes (18):
- ALDOB (aldolase, fructose-bisphosphate B)
- ATP6V0A4 (ATPase H+ transporting V0 subunit a4)
- ATP6V1B1 (ATPase H+ transporting V1 subunit B1)
- CA2 (carbonic anhydrase 2)
- CLDN16 (claudin 16)
- CPT1A (carnitine palmitoyltransferase 1A)
- FBXL4 (F-box and leucine rich repeat protein 4)
- FN1 (fibronectin 1)
- JAG1 (jagged canonical Notch ligand 1)
- NOTCH2 (notch receptor 2)
- OCRL (OCRL inositol polyphosphate-5-phosphatase)
- PC (pyruvate carboxylase)
- RMND1 (required for meiotic nuclear division 1 homolog)
- SLC4A1 (solute carrier family 4 member 1 (Diego blood group))
- SLC4A4 (solute carrier family 4 member 4)
- UQCC2 (ubiquinol-cytochrome c reductase complex assembly factor 2)
- VIPAS39 (VPS33B interacting protein, apical-basolateral polarity regulator, spe-39 homolog)
- VPS33B (VPS33B late endosome and lysosome associated)
